GO term: thiopurine S-methyltransferase activity
Species: Sus scrofa
Database: Gene Ontology annotations
Description: Catalysis of the reaction: S-adenosyl-L-methionine + a thiopurine = S-adenosyl-L-homocysteine + a thiopurine S-methylether.
Identifier: GO:0008119
Parent terms: is a S-methyltransferase activity; is a S-adenosylmethionine-dependent methyltransferase activity
Aspect: molecular function
Evidence codes: IBA biological aspect of ancestor; IEA electronic annotation

Genes annotated directly (1):
- TPMT (thiopurine S-methyltransferase): enables, IEA; IBA
